BATF GM12878 HG19
Homo sapiens, ChEA3, ENCODE ChIP-seq library

Content: genes bound by the factor in one ENCODE ChIP-seq experiment

Putative targets (678):
ST7-AS1, SACM1L, DDX12P, SP140, CCDC42, SLC1A4, FAM86DP, SNORA26, MIR1207, CCL3, HSD17B7, SYT14, CTRB1, SPG11, VTRNA1-1, PMFBP1, TIMM44, NPAT, NCF4, SMC5, UBC, UPF2, MIR4434, RRN3P3, ABCA15P,
MIR3180-3, MIR155, POLR2J4, EGOT, DCAF8, CD59, YIPF1, FAM86C1P, NFKBIA, ZNF658, MIR1260B, ZBTB10, ARID3B, INTS5, ITGB7, ANP32E, GRAMD1C, CCDC121, ABCA3, THAP9, MTRNR2L3, ITGB8, GRAP, FAM86B2, POLR1D,
NMT1, ZNG1C, PHF11, TRAPPC6B, RPAP3, EIF2S3, P2RY12, CLDND1, AKAP13, PMCH, ISG20, CCNB1IP1, TMEM140, HSPA13, CAMK2D, CSTF2T, MTRNR2L10, PHC3, PMS2P1, TNFSF13B, SNX8, MIR550B1, WASH5P, SLC71A2, SPN,
CASTOR2, WARS1, KMT2E, F8A1, PMAIP1, MIR4697, CD28, RBMS3, SDHAP2, SLC7A5P1, LRRTM3, KIF13A, MIR3198-2, SLC7A5P2, MZF1, FNIP1, H3C13, POLM, SF3A1, HMGCL, LINC00265, PCMT1, ZNG1E, MIR3926-1, SBDS,
ERN1, PLA1A, LSM14A, MIR155HG, FAM86C2P, TXNDC9, H2AC15, SPDYE8, ITGB1, B3GALNT2, PPHLN1, EGFEM1P, AIP, FAM86FP, FAM27B, SNORD12C, NR3C1, VAMP5, VLDLR, OR7E91P, TTI2, PIK3CG, IL21, SYTL3, ADARB2,
RAD23A, MIR4462, TEKT4P2, SCAND1, ICE1, SECISBP2, GPN1, KLHL6, F8A2, NCF2, NR4A3, ACOX3, H2BC15, LARS1, H4C12, OLFML3, RPL24, STAG3L3, TENT4B, TRIM69, MIR4270, MYL6, NEK6, HSD17B7P2, ZBTB32,
H4C15, ARB2BP, HOTAIRM1, SASS6, CHAMP1, DCAF6, SNAR-C5, TMPRSS6, LYPLAL1, S1PR2, DDX11L2, FGF7P3, ATP1A1-AS1, PM20D2, CFHR4, PDCD1LG2, MMACHC, AKR1B15, BRWD1-AS2, LINC00891, NBPF9, KSR1, PRNP, BHLHE40, CD300A,
SAMSN1, SSH2, TVP23B, CLECL1, PLAAT4, AIM2, CCDC157, CRLF2, ZRANB2, CHEK2, TDP2, OR2T35, LGALS9C, UBE2Q2P2, SEPTIN7P9, IFIT2, RTN4IP1, SCIMP, KRTAP21-3, CD101, PTP4A2, NAMPT, TNFSF4, NUDT17, MIR3945,
MIR4521, NUP188, PTGR3, ADAM28, LINC00339, OR4F21, IFNA13, TPTE2P6, TVP23C, H2BC12, KLF7, TM9SF3, MSRB1, GLIDR, MIR298, H3C11, SIGLEC10, MTRNR2L6, ZNF235, BLOC1S5-TXNDC5, CLDN12, CCR5, KDM1A, APOBR, SLC7A5,
PRDM1, SHF, SRGN, CCL4L1, EHBP1L1, P4HTM, CHMP3, SNAR-B2, GTF2H2, RAB11A, MIR4522, OR4F16, HILPDA, OR4F29, NR2C1, TYW1, KLKP1, CPPED1, MIR3143, FAM27C, LILRB1, HERPUD1, HACD3, STK38L, UBB,
DUSP10, RUNX3, UCHL5, BMS1P4, TNFRSF14, PYCR3, MIR3180-2, IQCB1, HSDL2, RSL24D1, CASP6, MAK, WWTR1, FZR1, ABCA17P, SLC37A2, MIR4322, ZFP91-CNTF, BLOC1S5, IL17A, CDH17, WASF2, WWOX, B3GAT3, TRMT44,
KMT2E-AS1, CFLAR, SLC39A13, IQGAP2, PANK4, GTF2IRD2B, AP3M2, MCC, MEOX1, WDFY4, ZFAS1, SNAR-C3, DNTTIP2, ZNFX1, SFT2D3, CLEC7A, ZBTB37, MIR21, LINC02389, ZCRB1, SUB1, MAPK1, CLN5, CTSS, PPP1R12B,
IKZF3, TRIM24, APOBEC3B, H2BC5, POLR2J2, VTRNA1-2, NOTCH1, DUX4L4, PYCR1, MAP1LC3B2, CEP19, H4C11, TMEM147, PDXDC2P, ZNF717, WASHC2EP, CCL3L3, CYTOR, GCNT1, RNASE6, YARS1, ANKMY2, STAG3L2, NABP1, SLC2A5,
CCR1, SIRPG, TFF1, HOXA1, IFIT3, MIR3180-4, DNASE1L3, EDDM3B, LUC7L2, LPXN, NPIPB3, LRRFIP2, BCL2A1, ERLIN2, NBPF15, MIR4519, TRMT112, LOXL3, EPB41L2, SLAMF7, MAPK6, OPA1, GUSBP9, NFKB1, NHLRC3,
MGAT5, RBM27, ITGB2, PUS10, ALG10B, OR2T2, SLC35E3, IRF2, GPR55, PSMA6, SERPINB8, CBX5, NUB1, ZNF121, ZBED3, GBP6, MIR4674, TICAM2, SPATA4, CCDC163, SNAR-C2, PILRB, FUBP1, GRAPL, RAB39B,
WASH7P, BZW2, H2BP1, BANK1, MZB1, PEX26, RNU4ATAC, DISP1, MIR3662, SLC9A9, SNAR-B1, SMARCA2, IL23R, MTRNR2L2, SNORD89, IL7R, HERC2, RHOQ, PDE12, MIR3180-1, CNPY3, SMARCC1, ANTXR2, GPR132, PPP1R9B,
REXO1L1P, MIR128-1, H2AB2, BUD13, UBALD2, ZNHIT1, MYO3B, CD93, FCGR2C, ATF3, MAML1, CCDC102A, ENPP2, ZNF770, GTF2IRD2, POLDIP3, VTRNA1-3, TMEM39A, PMS2P5, EBI3, LSP1, TMEM170A, CMC1, LRRC34, OSR2,
SP100, ISG15, WASHC2A, PARP8, PSMB3, GADD45B, COQ5, LRRCC1, PLOD3, ILF2, SNORD48, FGF7P6, H1-4, AFF3, WASH3P, TMEM156, NUFIP1, MS4A1, DDX11L10, GTF2H2B, PRDX1, ANKRD20A2P, IL12RB1, TBC1D1, SMG9,
DISC1, FAM86B1, DOLK, TLR1, MTRNR2L8, TGFB3, PIGX, CLEC17A, WASHC2C, C1QTNF3-AMACR, TXLNB, COX7A2, MRPL1, NOTCH2NLA, ZNG1B, CIITA, POLR2J3, HERC2P3, PSIP1, WSB1, TMEM277P, MIR4449, PROSER1, AICDA, NINJ1,
CD274, MYO16, ZNF165, SNAR-C1, RNU12, QRSL1, FCRL4, SNRNP27, CEP120, AGTPBP1, LGALS9B, UBL7, MRPL44, KIF3A, SNORD52, ARHGEF5, FCGR2B, DLAT, RPS29, ARHGAP15, LY9, BUD31, HERC2P2, PMS2P2, MIR4801,
CTRC, KIF20B, DCLRE1C, SUPT16H, LINC00114, ZFAND3, RO60, ESYT1, S100PBP, STAT3, MTRNR2L1, DSCR9, FCAMR, DANCR, H4C14, TIAL1, SLFN13, SPOCK3, TRIM25, MRPS15, SCFD1, H2BC14, NCRUPAR, FAT2, BIRC3,
MARK2, ARL6IP5, GUSBP3, UBQLN1, CCL3L1, ANKRD20A3P, C3AR1, ST8SIA4, AMZ2P1, RHEBL1, SOCS7, MIR3680-1, AQP7P3, PEX13, ZNF791, H2AB3, TCAF2, GPR18, UBE2Q2P1, FBRS, MIR196A1, HCG11, ZFP91, NBPF10, MAFF,
FAM86EP, SDSL, ZNG1F, EIF2AK4, ASH1L, GALC, RGS1, GTF2H2C_2, KNL1, PPP2R5B, DENND4A, ABCA12, NCF1C, CCR7, RUNX1, RBPJ, CEACAM19, SBDSP1, CUEDC1, GBP4, SKA1, H4C13, TNFRSF17, ASXL1, ABCE1,
EIF4E, MIR4505, VIM, RUFY4, ELF1, HCG18, NCF1, F8A3, MIR3198-1, SNAR-C4, GALNT3, FRG1, MIR3926-2, GREM2, HYI, PAK1, GBP1, MINPP1, ZNF217, SLC71A3P, MIR920, RIN1, IVL, HSCB, CLU,
MX2, MIR550A1, CCSER2, ANKRD20A4P, AQP3, TVP23C-CDRT4, BLNK, FAM90A1, ITGAL, ACOT13, NOTCH2, FRG1BP, CCND2, TUBB6, ATM, ST7-OT4, H2AC14, PTPRC, H2BC18, CLEC2D, ASB2, NSMCE3, EAF2, CCL4, ANKRD36B,
ANAPC10, H2AB1, LZTFL1, WASHC1, OR4F3, CAVIN3, ZNG1A, ZNF622, EEF2KMT, CHRNA6, SMG1, LINC00240, H2AC12, GUSBP2, RFX5, SLC25A45, SLC25A19, TYW1B, GSTA4, RUBCNL, PRDX5, CCL4L2, NDUFS7, ARHGEF35, ANGPTL6,
TNFSF14, DDX11, H4C8, DPP9, MIR3124, GTF2H2C, CDKAL1, STAG3L1, POLR3E, DEGS1, BIRC2, WASH2P, CCDC144BP, GPALPP1, ZFP69B, IL2RA, IVNS1ABP, P2RY8, LINC01138, LRP10, ATP2C1, AMZ2, FOSL2, PTOV1, ADAMDEC1,
RNU11, PDAP1, NCF1B
